normal meiotic cell cycle process
Schizosaccharomyces pombe, PomBase single-locus phenotype annotations

A cellular process phenotype in which a cell executes a meiotic cell cycle process normally (i.e. indistinguishably from wild type). A meiotic cell cycle process is any of the processes that form part of the meiotic cell cycle, and thereby ensures successive accurate and complete genome replication and meiotic chromosome segregation.

Identifier: FYPO:0007078
Parent terms: is a normal cell cycle process
Child terms with annotated genes: normal meiosis (53); normal meiotic recombination (7); normal meiotic sister chromatid cohesion (8); normal chromosome disjunction at meiosis I (6); normal homologous chromosome pairing (6); normal meiotic chromosome segregation (6); normal meiotic sister chromatid segregation (3); normal meiosis I (9); normal meiosis II (9); normal horsetail movement (8); normal intragenic meiotic recombination (10); normal meiotic telomere clustering (12); normal meiotic sister chromatid cohesion at centromere (6); normal onset of meiosis I (1); normal meiotic DNA double-strand break resection (1); normal meiotic DNA double-strand break formation (6); normal meiotic recombination double-strand break repair (1); normal duration of meiosis I (2); normal intergenic meiotic recombination (8); normal meiotic recombination frequency (1); normal duration of meiosis II (1); normal meiotic centromere clustering during meiotic prometaphase I (1); normal meiotic sister kinetochore association in meiotic metaphase I (2)

Genes whose perturbation gives this phenotype (1):
- pck1 (protein kinase C (PKC)-like Pck1): pck1::ura4+ (disruption, Not assayed or wild type, cell growth assay) PMID:8463273

Further genes annotated to more specific terms (109):
- spo20 (phosphatidylinositol/phosphatidylcholine transfer protein Spo20)
- meu10 (GPI-anchored protein Meu10)
- hhp2 (serine/threonine protein kinase (CK1 family) Hhp2)
- psy1 (plasma membrane SNARE Psy1)
- dma1 (mitotic spindle checkpoint ubiquitin ligase Dma1)
- bgs2 (spore wall 1,3-beta-glucan synthase catalytic subunit Bgs2)
- nab3 (poly(A)-binding protein Nab3)
- atg7 (activating enzyme Atg7p)
- mcm2 (MCM DNA helicase complex subunit Mcm2)
- thi1 (DNA-binding transcription factor Thi1)
- lig4 (DNA repair ligase Lig4)
- mus81 (Holliday junction resolvase subunit Mus81)
- hhp1 (serine/threonine protein kinase (CK1 family) Hhp1)
- cds1 (replication checkpoint kinase cds1)
- spo2 (protein Spo2)
- rdh54 (ATP-dependent DNA translocase Rdh54)
- rcd1 (CCR4-NOT complex subunit Rcd1)
- crp79 (poly(A)-binding protein Crp79)
- rec14 (Ski complex WD repeat subunit Ski8)
- mei4 (DNA-binding forkhead transcription factor, meiotic Mei4)
- apc14 (anaphase-promoting complex subunit Apc14)
- SPOM_SPBC30B4.09 (uncharacterized protein)
- klp6 (kinesin-8 family plus-end directed microtubule motor Klp6)
- smp2 (protein smp2)
- pkl1 (kinesin-14 family minus-end directed microtubule motor Pkl1)
- spo6 (Spo4-Spo6 kinase complex regulatory subunit Spo6)
- pcf2 (CAF assembly factor complex subunit B Pcf2)
- spo5 (meiotic RNA-binding protein 1)
- par2 (serine/threonine protein phosphatase PP2A regulatory subunit B-56 Par2)
- spn6 (septin Spn6)
- spo13 (protein Spo13)
- omt2 (4-alpha-hydroxytetrahydrobiopterin dehydratase)
- tel2 (TTT co-chaperone complex LRR repeat subunit Tel2)
- rad51 (RecA family recombinase RAD51)
- spn7 (meiotic septin Spn7)
- dmc1 (RecA family recombinase DMC1)
- omt3 (ncRNA)
- mde2 (protein Mde2)
- sad1 (protein Sad1)
- pcf1 (histone H3-H4 chaperone, CAF assembly factor (CAF-1) complex subunit A Pcf1)
- pat1 (serine/threonine protein kinase Ran1/Pat1)
- vps5 (retromer complex subunit Vps5)
- sme2 (ncRNA)
- hht1 (histone H3 h3.1)
- meu13 (TBPIP family protein)
- dhp1 (5'-3' exoribonuclease Dhp1)
- mre11 (Mre11 nuclease)
- ade6 (phosphoribosylaminoimidazole carboxylase Ade6)
- spn2 (septin spn2)
- iss10 (protein Iss10)
- rec10 (meiotic recombination protein Rec10)
- rad3 (ATR checkpoint kinase Rad3)
- isp3 (protein isp3)
- clp1 (Cdc14 family protein phosphatase Clp1)
- spo15 (mitotic and meiotic spindle pole body protein, gamma tubulin complex linker-related Spo15)
- mfr1 (ubiquitin ligase Mfr1)
- swi6 (heterochromatin (HP1) family chromodomain protein Swi6)
- pnu1 (endodeoxyribonuclease Pnu1)
- atf1 (Atf-CREB family transcription factor Atf1)
- fml1 (ATP-dependent 3' to 5' DNA helicase)
- cdc18 (MCM loader)
- rho3 (Rho family GTPase Rho3)
- mcp6 (horsetail movement protein Hrs1/Mcp6)
- mek1 (meiosis-specific serine/threonine protein kinase)
- spo4 (serine/threonine protein kinase (DDK family) Spo4)
- smp1 (protein Smp1)
- tsn1 (translin)
- bqt4 (integral nuclear inner membrane protein Bqt4)
- pik3 (phosphatidylinositol 3-kinase Pik3)
- chk1 (protein kinase Chk1)
- ctp1 (CtIP family endonuclease)
- cdc25 (protein tyrosine phosphatase Cdc25)
- myo1 (myosin I myo1)
- cam1 (calmodulin)
- swi5 (protein Swi5)
- rec12 (DNA topoisomerase type II (DSB-forming) Rec12/Spo11)
- rec11 (meiotic cohesin complex STAG protein Rec11)
- rgs1 (G-protein-signaling regulator Rgs1)
- akr1 (palmitoyltransferase Akr1)
- chs1 (chitin synthase I)
- mcm4 (MCM DNA helicase complex subunit Mcm4)
- pfa5 (palmitoyltransferase Pfa5)
- hop1 (synaptonemal complex-associated protein hop1)
- rmn1 (MTREC (exosome adaptor) complex RNA-binding subunit Rmn1)
- rap1 (telomere-binding protein Rap1)
- rif1 (telomere length regulator Rif1)
- rec7 (meiotic recombination protein Rec7)
- rec27 (meiotic recombination protein Rec27)
- rad52 (DNA recombination mediator Rad52 (previously Rad22))
- rec8 (meiotic cohesin complex kleisin subunit Rec8)
- smp4 (protein Smp4)
- spo3 (sporulation protein Spo3)
- psm3 (cohesin subunit Psm3)
- rad50 (DNA repair protein Rad50)
- rqh1 (RecQ type DNA helicase Rqh1)
- rad4 (BRCT domain protein Rad4)
- ssm4 (dynactin microtubule-binding subunit, p150-Glued Ssm4)
- prl46 (Schizosaccharomyces specific protein)
- spn5 (meiotic septin Spn5)
- cig1 (G1/S-specific B-type cyclin Cig1)
- spo9 (ER farnesyl pyrophosphate synthetase Erg20)
- spo14 (GDP/GTP exchange factor Spo14)
- nup132 (nucleoporin, WD repeat Nup132)
- sgo1 (shugoshin Sgo1)
- pfa3 (palmitoyltransferase Pfa3)
- apc15 (anaphase-promoting complex platform subcomplex scaffold subunit Apc15)
- lncRNA584 (ncRNA)
- pom1 (DYRK family cell polarity protein kinase Pom1)
- vps17 (retromer complex subunit Vps17)
